Organism: Homo sapiens
Source: MSigDB 2026.2.Hs, GO biological process

Members (14):
- FUT4 (fucosyltransferase 4)
- FUCA2 (alpha-L-fucosidase 2)
- FPGT (fucose-1-phosphate guanylyltransferase)
- HSD17B14 (hydroxysteroid 17-beta dehydrogenase 14)
- FUT1 (fucosyltransferase 1 (H blood group))
- FUT8 (fucosyltransferase 8)
- FUOM (fucose mutarotase)
- POFUT3 (protein O-fucosyltransferase 3)
- FUT7 (fucosyltransferase 7)
- FUT9 (fucosyltransferase 9)
- FUCA1 (alpha-L-fucosidase 1)
- FUT6 (fucosyltransferase 6)
- FUT2 (fucosyltransferase 2 (H blood group))
- FUT5 (fucosyltransferase 5)

Set: GOBP_FUCOSE_METABOLIC_PROCESS
fucose metabolic process
Exact source: GO:0006004
